Organism: Xenopus laevis
Source: Alliance of Genome Resources disease annotations
Evidence codes: IEA electronic annotation

Associated genes (1):
- dhtkd1.L (dehydrogenase E1 and transketolase domain containing 1 L homeolog): implicated via orthology, IEA based on DHTKD1 (Hsa)

Disease: 2-aminoadipic 2-oxoadipic aciduria
An amino acid metabolic disorder characterized by defects in L-lysine degradation resulting in variable neurological symptoms but in many cases patients are asymptomatic that has material basis in homozygous or compound heterozygous mutation in the DHTKD1 gene on chromosome 10p14.
Identifier: DOID:0111453
Synonyms: 2-ketoadipic aciduria; AAKAD; alpha-aminoadipic aciduria; alpha-aminoadipic and alpha-ketoadipic aciduria; aminoadipic aciduria; AMOXAD
Parent terms: is a autosomal recessive disease; is a amino acid metabolic disorder
